Disease: Common Ventricle
Species: Rattus norvegicus
Database: Rat Genome Database disease ontology annotations
Description: Rare congenital heart malformation with a single ventricle (HEART VENTRICLES) instead of the usual two.
Identifier: DOID:9008306
Synonyms: Absence of Interventricular Septum; Single Ventricle; Univentricular Heart
Parent terms: is a ventricular septal defect
Evidence codes: ISO sequence orthology

Genes annotated directly (1):
- Kmt2d (lysine methyltransferase 2D): ISO from ClinVar PMID:28492532
